Organism: Homo sapiens
Source: ChEA3 tissue library, pancreas
Content: genes co-expressed with the factor in samples of this tissue

Co-expressed genes (300):
RMP64, LATS1, MAP4K3, MED13, CYB5D1, FBXO30, BRAF, CBLL1, RFX7, USP24, OTUD4, YTHDC2, SCAF4, WAC, ATXN7, BCOR, SYNJ1, ZNF134, VEZF1, ZKSCAN2, ZFR, CTD-2339M3.1, AGFG1, ZBTB21, RNF38,
RAB7A, RICTOR, SENP1, GPR75, GATAD2B, MASP2, CALM2P2, MSL2, RLF, SLC10A5, EEF1B2P7, XRN1, FRS2, USF3, USP34, ASB15, TRIM33, CTD-2010I16.1, EP300, PCM1, USP13, TTC21B, MYSM1, PDS5B, CSNK1G1,
PSMD8P1, RP11-573M3.3, SMG7, RP11-526D8.11, RNF169, ZBTB24, TLK2, SIN3A, C5orf22, NLRP11, CIR1P2, SOX5, PPP4R4, UBE2D3, PHF3, YLPM1, AURKAP1, XPO4, NUP153, CDK12, FCF1P4, RNF111, TANC2, KLHL15, QSER1,
RNF32, GPR135, ZXDB, BRAP, WNK1, FAM167A, AC004893.10, PUM2, ZNF655, TENM1, ARHGEF12, LMOD2, HIVEP1, PLET1, RPS6KB1, NPM1P30, RP11-382B18.5, ARCN1, PRR14L, WDR26, MLLT10, USP45, DSCAM, ELL2, KCNJ13,
HELZ, LCOR, TMPPE, BTBD18, IFNNP, PER3, DAO, SEC24B, RP1-130L23.1, GABRB2, FAM120B, FOXJ3, ANKRD17, KCNAB1, CTDSPL2, MBNL2, PHF21A, TAB2, TET2, RP11-1113L8.6, CNOT4, C3orf49, ATMIN, CSNK2A2, ZNF433,
ZBTB33, ASB14, SNX25, MTRF1L, CLASP1, NAA25, NF1, PTPN11, TAS2R15P, RP11-640N20.5, RP11-289A15.1, PSME4, RP11-927P21.12, ZNF407, RP11-332O19.2, UTP3, RP11-247I13.6, SMAD5, HNRNPA1L2, BRD7P4, CYCSP22, SSX7, GSK3B, BLTP3B, SCAF8,
AC069063.2, RP11-713H12.2, RBM12B, LHX4, SETD2, MTERF1, FHIP2A, PTH2R, SOS1, HDX, AP1G1, NAF1, ZNF280C, RP11-50E11.2, SNX13, ABI2, RAB22A, PHLPP2, RELCH, AGO2, GPRASP3, LSM14A, MTRNR2L5, OLA1P1, ZNF280B,
BP-21201H5.1, HERPUD2, R3HDM1, OCLM, IKZF4, RP11-537I16.2, WAPL, SEC61A2, MTRR, HLF, UBR3, SAMD8, TMOD1, BACH2, TRIP12, NPM1P26, ZNF700, DDI2, RP11-814E24.3, CCNT1, PIAS1, RBM26, UBR5, SMG1, RP11-392A14.9,
AFF4, MTX3, DNAJC19P5, RP11-383J24.2, NHLRC2, EMSY, KAT6A, CEP68, RPL12P20, RNMT, NPIPB6, DENND4A, GRIA3, RALGAPA1P1, PTBP3, MED13L, PTBP2, KMT2C, JMJD1C, SOCS4, MFSD1P1, TSTD2, PCDHB6, PDZD8, ASH1L,
MAP3K2, HSPD1P11, SP3, ALMS1, MAPK8, ODAD4, WDFY3, DDX18P1, AOC2, NIFKP8, SLC35F4, TOX, AMMECR1LP1, KIAA0753, ATOSA, PP2D1, MTND2P2, INO80D, PBX3, POM121C, RP11-529H22.1, MTND5P26, RAB11FIP2, LRRC8B, SPAST,
RP11-986G18.3, NCR3LG1, TAC4, RP11-834C11.7, RP11-548H18.2, NUTM2HP, BPNT2, HADHAP1, MDC1, MYNN, RP13-1056D16.2, AC006133.3, RPL7P57, ARID2, ZNF398, USP30, RNF150, RP11-648L3.1, ST18, WBP11, AC007237.2, RAPGEF6, HIVEP2, APC, SMCR8,
CH17-219N22.1, ABHD17B, ZNF101P2, TPM3P1, AFF1, RFKP1, GPATCH2L, RP11-463C14.1, CAPN7, GTF3C4, SAMTOR, IKZF5, ZNF318, TAOK1, AREL1, MAP4K5, ZNF207, CPNE8, GS1-531I17.2, NCOA6, LHFPL7, ZNF639, RP11-411G7.2, ZXDA, AC131056.6

Transcription factor: ZNF507 (zinc finger protein 507)
